Set: Inflammation
Species: Homo sapiens
Database: Harmonizome dataset DisGeNET Gene-Phenotype Associations
Link: https://www.disgenet.org/browser/0/1/0/C0578878
Set type: phenotype
Association: gene-phenotype associations curated from genetic association studies
Measurement: genetic association by data aggregation from genome-wide association and other genetic association studies

Genes (473):
SERPINB4, WDR1, IL17RA, GHRL, CD68, TREM1, S100A12, IRGM, IL23A, SERPINF1, PTGS2, MMP10, NFKB1, DUSP10, APOA1, TNFSF13, CD28, FPR2, PLA2G4A, CD163, NTRK2, SELE, ATP7B, FKBP4, CYP19A1,
TNFSF13B, KLF2, HGF, CCL4, ANGPT1, MYD88, TGFA, ADA, SIRT1, PTX3, SPP1, TP53, VEGFA, GCH1, LTB4R, TNFRSF18, IRF1, SPRR1B, PLP1, CXCL2, PLA2G6, NLRP3, ELF3, IL21, HMGB1,
MUC2, FGF7, TNFRSF9, VEGFB, ENPP7, EGF, CHRNA4, CXCL6, CHRNB2, F11R, CCL19, S100A9, VIP, CD47, CXCL14, APCS, CSF1, NRG1, IL1A, PRKAA1, TYROBP, ICAM1, GTF2A1, SLC22A5, CXCL10,
HP, F13B, DEFA3, AIF1, FCGR2A, OPRM1, PRDX5, NTF4, FGF1, PRTN3, IDO1, SERPINB3, SCGB1A1, DDT, GRN, KCNK2, SERPING1, IL20, CNR2, UCN3, PECAM1, ACSL6, BPI, TNFRSF17, TNFRSF12A,
AGT, EFNB1, EDN1, WIPF1, SELP, MTOR, CD44, YWHAH, FASLG, ADRB3, PHB1, NTF3, OXT, LIMK1, SLC28A2, LACRT, PLA2G4D, ACKR1, EIF4EBP1, SPINK1, PTGES, IL33, NGF, CDH1, CST3,
ANGPT2, DEFB4A, IL17A, SMAD7, TACR1, ABCB4, TFAM, PYDC1, IL4R, TNFAIP6, SERPINC1, C3, SDC1, BDNF, PF4, TPSAB1, NPFF, CSF2, PDGFRB, CTNNB1, TGM2, CHI3L1, SCUBE2, NOD2, IFNG,
NCAM1, SLC28A3, CRP, TSC2, CDKN1A, PLAA, TP73, KCNK3, EGR1, SOD1, APLN, TLR6, FLT1, THBS1, IL6, CNTF, CD3E, TF, ALPL, HLA-B, SLC15A1, PON1, FGF2, NLRP10, FGG,
ACKR2, PDGFB, TIMP4, TMSB4X, TNFSF10, DEFA1, CLEC12A, TLR7, MME, PLAUR, CX3CL1, IFNL3, IL10, NFE2L2, PADI1, SERPINE1, CRH, CAMP, NTN1, C5AR1, MUC1, NOS2, LCN2, AQP7, CFTR,
MEFV, BSG, ASIC3, SETD7, RELA, MIF, KLK1, YWHAG, APP, SERPINA3, CCR6, CLN6, STC1, IL1B, HMOX1, CTSB, GALNS, IGF1, CD200R1, APOD, EPO, CD38, TGFB1, ADIPOR1, AHSG,
EHF, TLR2, SCUBE1, ADIPOR2, MASP2, POMC, CCL13, CXCL12, S100A8, CD40, TFPI2, CCL1, MMP3, TLR3, ACSL3, PCSK1, CYP1A1, ADAR, AQP8, ADA2, UCN, CCL18, WAS, HAMP, NCOA6,
JAK2, CRHR2, ALOX5AP, PRSS3, LEP, SH2B3, CHEK2, AQP4, HLA-DRB1, SMAD3, TNFRSF11B, IL1RAP, CALCA, TRPA1, BMP4, TNF, NR1H4, C3AR1, IL22, CDK5, MPO, SELPLG, KCNK9, PROC, RORC,
SFTPD, GH1, VTN, RASL11B, NPPC, CLU, RETN, IL36A, FAS, PLCB3, TFRC, TLR4, MT2A, MVK, HSP90AA1, FOXP3, CASP1, EOLA1, CXCL1, GZMA, C5, DSG2, BDKRB1, F3, ASIC2,
ASIC1, CCL26, NAT1, DLL4, NPPB, FCGR1A, PARP1, PTN, ADIPOQ, NOS3, CAT, TIMP1, PROCR, KYNU, APOM, CCL3, F13A1, ACP5, CD83, VWF, PDE5A, LIF, F2, CRYAB, TBX21,
CCL20, STAT3, TRPV1, IL32, AHR, SOCS3, C4B, ANXA1, MBL2, EGFR, CCL2, F11, PDPN, TNFRSF1A, PPARG, TREML2, F2R, SOCS1, AQP3, TLR9, TNFRSF13C, TNFSF15, PCSK2, S100B, VEGFC,
CNR1, VCAM1, CXCR2, CXCR3, RIPK1, IRF7, PTGDR2, APOA5, LILRB1, MMP1, GAL, NAMPT, CXCL8, ZFP36, SERPINA1, CCL11, HSPD1, F7, MMP2, PTGER4, TNFAIP3, CCR8, TXNIP, STS, C4A,
F2RL1, THBD, CCR5, CTSG, ADCYAP1, CCL21, CD48, IL25, FN1, AGTR1, CPB2, BIRC5, PIGF, LTF, IL15, NPY5R, IL18, CYP2C19, BST1, IL12A, PGR, MAZ, PRKCD, TNFSF18, PGF,
TREX1, IL12B, ELANE, NR3C2, MAPK14, CX3CR1, COL2A1, CCL5, S100A7, ADM, IL1RN, ITGA1, RET, SULT2B1, FCAR, TNFSF14, AKT1, LIAS, MADCAM1, BDKRB2, TACR3, ADORA1, CCR7, PLAU, ANG,
CD99, TNFSF12, IL13, CCK, PPARA, MMP9, A2M, CEACAM1, PIK3CG, HSPA4, FCGR3A, SAA1, TSLP, ABCB1, PTPN1, GATA3, DAP3, CD200, AGER, ARPC1B, CD40LG, TNFRSF13B, BIN1, SELENOS, NR3C1,
C1QBP, HRH1, ITGAL, CYP7B1, PTEN, HIF1A, TAC1, GAST, KNG1, IL27, PLAT, APOA4, CXCL16, ACSL4, CACNA1C, NOD1, CAMK2A, CXCL11, ITIH2, PDGFA, DMBT1, ALOX5, FLT3LG
